# regulation of I-kappaB kinase/NF-kappaB signaling (GO:0043122)

Organism: Mus musculus
Source: miEAA, GO Annotations indirect mature

microRNAs (47):
mmu-miR-106a-5p, mmu-miR-1192, mmu-miR-1199-5p, mmu-miR-122-5p, mmu-miR-124-3p, mmu-miR-125a-5p, mmu-miR-125b-5p, mmu-miR-144-3p, mmu-miR-146a-3p, mmu-miR-146a-5p, mmu-miR-149-5p, mmu-miR-150-5p, mmu-miR-15a-5p, mmu-miR-17-5p, mmu-miR-188-3p, mmu-miR-1894-5p, mmu-miR-1912-3p, mmu-miR-19a-3p, mmu-miR-20a-5p, mmu-miR-26a-5p, mmu-miR-296-3p, mmu-miR-298-5p, mmu-miR-301b-3p, mmu-miR-3057-3p, mmu-miR-3094-5p,
mmu-miR-329-3p, mmu-miR-343, mmu-miR-3473c, mmu-miR-34b-5p, mmu-miR-351-5p, mmu-miR-362-3p, mmu-miR-425-5p, mmu-miR-466g, mmu-miR-466h-5p, mmu-miR-466j, mmu-miR-466m-5p, mmu-miR-466n-5p, mmu-miR-466q, mmu-miR-495-3p, mmu-miR-5127, mmu-miR-532-3p, mmu-miR-541-5p, mmu-miR-574-5p, mmu-miR-669m-5p, mmu-miR-7b-5p, mmu-miR-9-5p, mmu-miR-93-5p
